gonad morphogenesis
Rattus norvegicus, Gene Ontology annotations

The process in which the anatomical structures of the gonads are generated and organized. A gonad is an animal organ producing gametes, e.g. the testes or the ovary in mammals.

Identifier: GO:0035262
Parent terms: is a developmental process involved in reproduction; is a animal organ morphogenesis; part of gonad development
Child terms with annotated genes: female gonad morphogenesis (1)
Aspect: biological process
Evidence codes: ISO sequence orthology

Genes annotated directly (1):
- Lhx9 (LIM homeobox 9): acts upstream of or within, ISO

Further genes annotated to more specific terms (1):
Smad4
